CD8+ terminally differentiated effector memory re-expressing CD45RA T cell(CD8+ TEMRA), Blood
Homo sapiens, CellMarker 2.0

Papers: Specific immune status in Parkinson's disease at different ages of onset. NPJ Parkinson's disease 2022 (PMID 35013369)
Tissue: Blood
Condition: normal

Marker genes (2):
- CD3: experiment (PMID 35013369)
- CD8A (CD8 subunit alpha): reported as CD8; experiment (PMID 35013369)
